superficial stratum of r6Lim
Mus musculus, Enrichr library Allen Brain Atlas

Set type: genes expressed above or below the brain average in a brain structure
Resource: http://www.brain-map.org/

Up-regulated or higher (301):
Gsr, Spr, Copb2, Peli3, Lrrc14, Ddb2, Gpr107, Neurod4, Trim72, Golt1a, Fance, Trim16, Qtrt2, Calcb, Iars2, Spink5, Bckdk, Ucp1, Idh1, Adam19, Crbn, Atg7, Dock8, Nod1, Ptov1,
Ghsr, Gmpr, Msh2, Grin3b, Card11, Tmem43, Pglyrp2, Plce1, Pabpc5, Lsm3, Utp6, Bpifb1, Nr2c2ap, Dis3, Eif4b, Slc38a12, Lxn, Slc10a4, Dnajc25, P2ry2, Exosc3, Irak3, Sit1, Tmem207, Tapt1,
Msn, Tbc1d2b, Adcy7, Rbms1, Cdc25c, Rarres1, Mtm1, Lmod2, Nfe2l2, Tnnt2, Pus7l, Lgals1, Prune2, Sema6a, Anxa4, Sftpc, Or4k1, Itga3, Trim68, Scaper, Mecom, Tssk3, Oas1b, Hspb8, Rpain,
Tas1r3, Arl6ip6, Adam9, Tshr, Calcr, Foxa3, Stab1, Jak1, Hspb1, Itga6, Unc119, Agps, Axin1, Clpb, Rpl12, Lss, Mvk, Zfp296, Ubr1, Nrap, Krt13, Aanat, Tnni1, Col14a1, Pcyox1l,
Gsdmd, Rptn, Smpx, Samd3, Il7, SERPINA3, Isoc1, Exog, Fabp5, Wtap, Ryk, Atic, Ccdc34, TPD52L3, Ube2g2, Nccrp1, Cyp7a1, Ninj1, Enox2, Slc26a5, Gyg1, Mtif3, Ano10, Pla2g6, Ints2,
Ccs, Dmp1, Chodl, P2rx6, Col4a2, Rapgef6, Nrg4, Tns1, Tbc1d19, Zfp654, C16ORF72, Syt3, Plscr4, Slc18a3, Gsdme, Pappa, S100a10, Hars1, Htr3a, Ceacam19, Glyat, Syt15, Adgrg7, Spsb2, Prss37,
Popdc3, Ano4, Sarm1, Vars1, Pacrg, Dffa, Gstm3, Stk32a, Cfap52, Cenpq, Itgb1, Skap1, Cast, Igdcc3, Mtap, Dmrt3, Apobr, Pcyt1a, Stc2, Slc15a5, Vac14, Tmtc1, Shq1, ZNF189, Nfkb2,
Itga4, Or13g1, Casp14, Agtr2, Atp9b, Pwwp3b, Anxa2, Rala, Slamf7, Cpne1, MAGEA11, HLA-A, Anks1, Khk, Rorc, Gbx2, Slc25a30, Cisd2, Gphn, Cpt1a, Layn, Dlgap5, Tgif2lx1, Tas1r1, Fam111a,
Sox11, Pdgfd, C17ORF62, Capn1, KIAA1324L, Gpr82, Sync, Slc5a7, Spdya, Lrsam1, Cd151, Tmtc4, Ano6, Dkk4, Cfl2, Cidec, Stk31, Snip1, Snx8, Cisd3, Bcam, Sgcd, Rnf135, Cd55, Abca7,
Stambpl1, Sec31a, Prrg1, Pmp22, Hmbox1, Micall1, Itpr3, Dscc1, Gys1, Gml, C2cd2, Tm2d1, Fermt3, Wnt8b, Kcnj14, Cpvl, Tmprss5, Lrat, Capn2, Trex2, Slc17a3, Parp16, Tfb1m, Cda, Atp6v1g1,
Lims1, Alkbh4, Npepl1, Adra2b, Adat2, Zfp511, Dio1, Slc44a3, Cyp2e1, Mrgprd, ZNF519, Hunk, Mfap3l, Eda2r, Rspo2, Bmper, Slc35f2, Ccne2, Atr, Shisal2b, A4galt, Ppp1r27, Gem, Paqr7, Slurp1,
Pfn3, Relb, Plekhg4, Dock11, Ints9, Ddx52, Nudt7, Ttbk2, Ttk, Umodl1, Klhl8, Kcna10, Sowahd, Tigd4, Hddc2, Acly, Ufd1, Trim42, Mcam, Cyb5r1, Bean1, Rpap1, Ppl, Spata16, Leng9, Hal

Down-regulated or lower (300):
LOC102288414 Nhlh2 Synpr Nemp2 St6galnac5 Vps33a Zfp92 Cdk14 Acot2 Igfbp1 Rnf215 Vrk1 Zfp12 Slc1a3 Catsperg2 Mpp3 Tmem164 Rangap1 Gkn1 Optc Foxj2 Eps8l2 Nop2 Ctsh Gria1
Fuca1 Pprc1 Rxrg Cadm2 Sv2a Marveld1 Igfbp5 Sap130 Il10rb Zfp428 Gria2 Pdia5 Dner Rgsl1 Ereg C12ORF55 Plk2 Kynu Stk38 Rbbp7 Cd200r1l Calb1 Pde6c Ncam2 Nxph3
Snx33 C16ORF91 Pnliprp2 Itgb6 Gpr153 Snx15 Ncdn Tfap2d Ubl3 ZNF7 Zfp664 Smarcc2 Smc3 Prkg1 H2az2 Fbxl5 Il1rapl2 Slc6a17 Igsf8 Arrb1 Agap2 Ypel1 Cyp11a1 Baiap2 Cdh11
Sos1 Tent5b Pck1 Krtcap3 Sbf2 Sidt2 Eif2ak2 Ywhae Pcdhga5 Ccnd2 Dnajc4 Cutc Fcsk Prr15l Srfbp1 Shmt2 Krtap15-1 Gdpd2 Bhlhe23 Serpinb11 Garin1b Sncb Uggt2 Glg1 Cntnap3
Cdc6 Zfp830 Myo1b Eef2kmt Rnase10 C6ORF222 Slc25a38 Krt24 Efnb1 Mdga1 Frmpd2 Dgcr8 Zfp207 Grb7 Dgat2 B4galt4 Rtl6 Loxl2 Sulf1 Cyp46a1 Tef Mdh1 Wfdc1 Samd5 Armc10
Olah Casp6 Acox1 Rln1 Fer1l5 Zbtb8a Sap30bp Mpped2 Or10a2 Plk5 Dnm1 Ntrk1 Aplp2 Zmynd8 Large2 C2ORF50 Ctsf KIAA2018 Mdm4 Tob1 Actn2 Slc66a2 Epor Or6a2 Ttyh3
Rpe65 Nlrp2 Fbxl14 Igfbpl1 Pum1 Dapk1 Fos Lamb1 Ppic Trpv4 Ttyh1 Polr2d Npy Slco2a1 Kcng2 Adgrg6 Pcdhga7 Sec61a1 Ppp1r11 Enoph1 Rgs12 Retreg2 Hyou1 Gpr20 Ctbp1
Cnpy1 Aldob Mansc1 Ebf1 Nlgn3 Pnpla1 Pabpc4l Tprkb C16ORF96 Egfr Pum2 Rd3 Erbb4 Itm2c Txndc12 Prkca Dntt Zfp36l1 Prkce Nktr Pdx1 Pisd Syngr3 Pth1r Srpx
Eif4ebp1 Krabd3 Man1a2 Srsf9 Cct2 Fam20a Arfgap2 AKR1C4 Ocln Sstr1 Hpcal4 Ppp2r2c As3mt Stk25 Trank1 Irx1 Pcp4 Prrc2c Alk HMP19 Tfap2c Sphkap Clp1 Camk2a Cys1
Sergef Opn3 Glipr1l2 Spag5 Tnc Pdxp Tmem119 Sspn Alpk3 Selenov Tub Ddx5 C1ORF95 Pla2g3 Bcl9 Ppp2r3a Cldn17 Hoxa6 Arglu1 Spg21 Slc25a27 Grik3 Prrc2a Rab11b Otoa
Setx Barhl2 Mtfr1 Slc22a1 Itga11 Ppp1r16a Tspan5 Unc5d Rgs8 Septin12 Prkaa2 Syne2 Slc26a7 Kcnf1 Cdon Galnt14 Dlk2 Tspoap1 Erap1 Grik1 Celf2 Msl1 Phc1 Lcn6 Trpc3
Atp8a1 Cxcl14 Ero1a Kif24 Arl6ip5 Gprasp3 Ccdc27 Sdr16c5 Med6 KIAA1467 Ccdc138 Smad2 Ucma Hpdl Cecr2 Rxfp3 Doc2a Eif5a Cadps2 Tnrc6b Suclg2 Rassf10 Dpy19l3 Slc11a1 Cish
